Set: Cytoplasmic vesicle part
Species: Homo sapiens
Database: Enrichr library Jensen COMPARTMENTS
Set type: proteins located in a subcellular compartment
Resource: http://compartments.jensenlab.org/

Genes (593):
F8, AP2M1, AMPH, VEGFB, SCG3, SH3KBP1, APOB, SPPL2C, CNGB1, FN1, KIFC3, FCGR1BP, SH3GL2, CD163, CNGA4, SNX7, LAMP5, AP3S2, VMA21, MDM2, COPZ1, HLA-DRB5, SYPL2, HM13, PCDH7,
SERPING1, TMEM67, COPE, ATP6V0A1, AP3M1, ZNRF1, KCNJ4, SREBF2, ANXA3, COPB2, PROS1, DRD2, CLVS1, APLP2, PI4KA, MYO6, IL15RA, RHBG, EXOC3, ATP6V0A2, LDLR, SCARF1, HIP1, DCT, PIK3R4,
DEFA3, SGSM1, GAD2, WNT4, GCG, RAB11B, FGA, HLA-F, KIF1B, SYNRG, NSG2, GPRC5A, ZP3, TMSB4X, AQP2, HBA1, SLC2A4, SNX24, CHMP4A, DEFA1B, CD74, WNT5A, WNT7A, CUZD1, SERPINA5,
YWHAZ, FLRT1, PHACTR2, SEC23IP, NOSTRIN, APP, SLC17A8, FMN2, SCNN1B, CAV1, RHO, CAV2, SFN, ATP6V0E2, SLC75A1, CACNG2, ITPR1, RAB11FIP5, CAMK2D, SEC31A, ATG12, RAB26, DENND1A, PDE6D, HSPA8,
FLOT2, ARRB1, SV2B, HBA2, ATP8A1, GRIA2, SLC18A2, SAYSD1, SLC6A17, TMX3, GHRL, LGALS3BP, PI4K2A, CLTA, SPP2, AP1S2, TLR2, RAB8B, SYT9, VAMP2, RPS27A, FOLR1, STXBP2, SLC11A1, HLA-DPA1,
RAB31, TMED2, B2M, PPBP, ARCN1, SREBF1, SLC26A6, UBB, DLG4, CD36, CLCA1, TBC1D4, HP, ISLR, HLA-C, YWHAQ, IRGM, SYPL1, COPA, AP2S1, WASL, BSG, SNX21, ATP6V0E1, GPER1,
SLC2A8, RAB23, KNG1, C2CD5, AZU1, AHSG, OCRL, RAB34, SYNGR2, RAB27B, APOA1, CHGA, CACNG3, NPC1L1, STX3, RAB11A, CAMKV, EQTN, COLEC12, HYOU1, SNTB2, DAB2, ADAM8, PCSK2, HLA-E,
TLR6, NOS3, DBNL, SEMA4C, SYNPR, SYT12, MARCHF8, USO1, GRIA4, ARFGEF3, EGF, TEKT3, NECAP2, SV2C, LRIG3, STAB1, CD207, SYT7, CLTB, PCSK1, ATP6V0D2, CTSW, RAB9B, GPRC5B, RAB13,
ZDHHC8, RAB20, FGG, HPX, SMO, ATP6V0B, AGTRAP, ATP6V0D1, LRP1, NRGN, ACR, TMED3, CSPG5, AP3B1, SERPINA4, SNX19, AP1G2, TLR1, ALDOA, CLEC3B, SYNGR4, SYT3, SPACA7, CLU, DYSF,
STX1A, CLTCL1, HLA-B, HBEGF, SEC24A, ATP8B3, RAB14, YWHAE, SGIP1, SLC18A3, WNT1, TGFB3, CYBB, VAMP8, PTPRN, SNX5, SCAMP5, GABARAPL1, SEC31B, TGFB1, SYCN, SLC30A3, VAMP5, HBB, TMEM163,
ORM1, SYT10, HSP90AA1, PTCH1, ZPBP, RPH3A, RAB21, VEGFC, AP3M2, VOPP1, FZD2, ARHGAP21, STING1, ITGB3, SNX33, VTI1A, TH, VAMP1, CA4, HIP1R, NCALD, HGF, A2M, CD59, RNF144A,
PKD1, BACE1, CFTR, GPR161, ITPR3, CNIH1, MALRD1, ADA, PACSIN2, PCSK4, TYRP1, AFTPH, MARCHF11, VPS53, KDELR1, VWF, VAMP3, SERPINF2, LAMP3, SEC23A, ORM2, TMEM184A, YKT6, CNGA2, SAR1B,
GAS6, YWHAH, RAB7A, WNT5B, GDE1, CALR, GRIA3, VEGFD, CDC50A, COPZ2, STAB2, CBARP, SEC23B, CYBA, FGB, SYNGR1, APOH, STX17, SPARC, CD46, COPB1, GOSR2, CLIP1, AREG, SERPINE1,
TCIRG1, IFNGR2, VPS51, RAB39A, WNT6, VPS54, TYR, SNX9, SPIRE2, IGF2, GOPC, CFD, HLA-A, ROR2, HRG, LTF, TGFA, DEFA5, DTNBP1, TGFB2, LEFTY2, ABCC8, WHAMM, ECE2, GABRA2,
LRRK2, ENTPD7, RAB3A, PF4, ZG16, SEC13, OTOF, SNX17, N4BP3, DEFA1, MARCHF1, AP1B1, CACNG8, SLC30A5, HLA-DRB1, CNIH3, SLC45A2, SLC30A8, ITIH3, RAB5A, APPBP2, FAM170B, ANKRD27, WNT3A, ECM1,
SERPINA3, SCAP, SEC24C, TOR1A, RAB43, MCFD2, MSR1, RAB38, PLA1A, AP1S1, ALB, SPPL2A, ANXA1, ITGA2B, HLA-DRA, ABCA3, CDC37L1, WNT3, ACRBP, SYT1, DISP3, AP1M2, SLC32A1, SPPL3, DLD,
RAB27A, SCGN, EPN2, SNX15, AP2B1, TMED10, GPRC5C, AP2A2, CD9, SYT5, VMA12, RND2, SPRED2, SPIRE1, TRPM2, YWHAB, GPR143, TAOK2, COPG2, CAMK2G, SYN1, AP3S1, TRIP11, VAMP7, RAB11FIP2,
TNK2, SLC17A6, HSPH1, SPACA3, LAMP1, LAMP2, AP2A1, CADPS2, THBS1, ULK2, FZD4, STX5, SYTL4, ATP10B, DBH, SELENOP, LMAN1, TRIM72, TMED7, PLG, SVOP, CLVS2, TIMP3, ZDHHC13, CACNG4,
SERPINA1, PIK3C3, CLTC, TMEM190, VPS52, ZDHHC17, GAD1, SNX18, ABCC4, RASSF9, ACTN1, TF, NECAP1, KCNQ1, INS, CEMIP, RAB10, SCYL1, SYP, RALA, DOC2A, UBC, CNIH2, INPP5B, FZD5,
CPE, DIPK2A, SYT6, CORO1A, SEC24B, PLA2G4D, SLC17A5, SNX22, CLCN3, PDGFA, CAMK2B, EPS15, STXBP5, CYB5R1, PRSS57, SUN1, VTI1B, DMXL2, ACTN2, F5, GRIA1, RAB22A, ITIH4, FZD6, AP1G1,
HLA-G, HSP90B1, PAM, SNAPIN, SYT11, ATP6V0A4, POMC, SEC24D, DNM1L, CALY, SRGN, A1BG, VEGFA, RAB8A, SV2A, PDGFB, GJA1, APOE, TEX101, RILP, UBA52, OCA2, SYT2, EGFR, SLC17A7,
LNPEP, SLC18A1, DMBT1, RAB9A, COPG1, PTPRN2, RAB32, RAB11FIP1, AP1S3, AP3B2, RHOQ, WLS, SNCA, MYO5B, ICA1, SCARB1, ATP6V0C, RPH3AL, F13A1, AP1M1, SYT4, DNM2, MYOF, DENND4C, IGF1,
CYLC1, HTT, PICK1, FASLG, CD63, SPACA1, FCGR1A, TMEM225, AHNAK2, AQP6, FAM3C, SAA1, WNT7B, BCL2L1, QSOX1, SELP, RAC2, SYNGR3, ATG5, DNAJC5, IZUMO1, CLIC4, RARRES2, ITPR2, HLA-DPB1,
CADPS, MARCO, SYN3, BAIAP2L2, SMAGP, GIP, CEACAM1, CAMK2A, ZNRF2, ITM2B, TIMP1, HLA-DQA2, PACSIN1, GPHRB, SCGB3A2, ACTN4, MARCHF3, YWHAG
